Organism: Homo sapiens
Source: ChEA3 tissue library, colon
Content: genes co-expressed with the factor in samples of this tissue

Co-expressed genes (300):
MOB1A, PPP4R2, ZNF24, G3BP2, RBM27, FBXL3, PAPOLA, ATAD1, USP12, CUL3, ARPP19, ZC3H11A, PAFAH1B1, MORC3, MARCHF7, ATE1, BPNT2, ZFP91, CDC40, TASOR, SCYL2, PPP1CC, TOPORS, UHMK1, FAR1,
UBE3A, PPIL4, USP7, COPB1, YY1, INO80, CNOT6, STRN, NUS1, AGGF1, FMR1, PRKAR1A, MAP3K2, IPO8, FAM199X, CDV3, AP1G1, TWF1, AGFG1, PPP2CA, RYK, CLTC, TRIP12, SHLD2, TOP2B,
USP16, PDS5A, THAP12, PUM2, BNIP2, PPP4R1, NAB1, FBXO11, RC3H2, ATMIN, WAC, DYRK1A, API5, AASDH, UFL1, RBM12, CDYL, LNX2, FBXO28, FAM20B, RBAK, BCLAF1, ZBTB41, EIF4B, GSPT1,
MATR3, YME1L1, KDM3B, TGS1, NIPA1, SLC25A46, LATS1, OSBP, ABCB10, CAPRIN1, TNPO1, ATXN1L, MED13, UTP14C, CCDC117, MIS12, EPC2, FOXN2, GPR180, PPM1A, FNDC3A, CSNK1A1, RSBN1, PUM1, GALNT1,
CHD1, AHCTF1, FASTKD5, KLHDC10, WDR82, SACM1L, SEPTIN10, SLTM, MAPK6, CRK, ABHD17B, SMC5, SMAD4, SEPTIN7, DESI2, EXOC8, PRP4K, GNPDA2, DHX9, MAPK1, MAP3K7, TASOR2, SLC38A1, RANBP2, DNAJC3,
PALS1, GDI2, ECPAS, XPO1, POLR2B, UBE2D3, ZRANB1, BLTP3B, SP1, CLPX, GLUD1, ZBTB11, LSM14A, SOCS5, OPA1, SUCO, MAN2A1, EIF5, DIS3, ZMYM4, TNKS2, TMEM181, ACAP2, TCF20, OTUD4,
NUP153, STAG1, HNRNPK, KCTD3, MTPN, PTPN11, HIPK1, RNF6, ATP13A3, ZBTB6, CSDE1, IPMK, UBQLN1, ARHGAP42, MOB1B, SENP6, RBM18, SMARCAD1, PURB, SRSF1, TBL1XR1, CNBP, MEX3C, SELENOI, GXYLT1,
FAM8A1, EIF3A, RP11-632K20.7, OSBPL11, TAF5L, NSD3, DNM1L, RRN3, RYBP, HNRNPH1, CNOT1, ZNF12, SPAST, SPIN1, EXOC5, NUP50, RMND5A, UBP1, USP1, LMAN1, RB1CC1, RPS6KA3, TRAPPC8, ZNF664, AL022067.1,
ZFP62, CPNE3, RLIM, ZNF644, USP24, PDIK1L, RAD50, TRIP11, FOXJ3, PIK3CA, SETX, ICE1, DYNC1LI2, LARP1B, NSD1, BRAF, CSNK2A2, UBXN4, MANEA, KCTD20, CTBP2, EIF2A, PPM1B, TOMM70, ASF1A,
KIAA0232, SERINC1, REV1, ABCD3, SLC18B1, PRDM4, DDI2, SCAF8, ELOA, RPRD1A, DNAJA2, RAB11FIP2, LRRC8B, BZW1, EFCAB14, SMC3, TMED7, RAB3GAP2, RANBP9, LRRC58, RAB10, SOCS6, RPL6, ESF1, EIF2S3,
AMD1, POLR2M, PDZD8, ZBTB14, ZNF146, TMEM123, ATP2C1, TOPBP1, WAPL, ARHGAP35, ADSS2, MAP2K4, LRPPRC, HNRNPU, ZNF322, MAP2K1, DCTN4, TRIM33, HSF2, UBA6, CDC50A, KAT6A, ZC3H15, ZNF670, BIRC2,
SNX16, MIB1, PRKAR2A, DDX3X, CSNK2A1, ARHGAP5, SOS2, DCK, PPP6R3, MAP4K3, CERS6, UBTD2, ESYT2, ANKIB1, ZNF770, HNRNPF, PPP2R2A, BRWD3, APPL1, SIAH1, LRP6, AL109923.1, BAZ1A, TMX2P1, EFR3A

Transcription factor: GABPA (GA binding protein transcription factor subunit alpha)
